Platax teira: curated Gene Ontology annotations
Source: UniProt-GOA
Evidence codes: EXP inferred from experiment

extracellular region (cellular component, GO:0005576)
- ins (Insulin): located in, EXP PMID:26743346
